Compound: morphine
Species: Homo sapiens
Database: DrugCentral

Targets (4):
- OPRD1 (opioid receptor delta 1): pKi 6.62; gpcr
- OPRK1 (opioid receptor kappa 1): pKi 6.97; gpcr
- OPRM1 (opioid receptor mu 1): agonist; mechanism of action; pEC50 7.86; gpcr
- SLC22A1 (solute carrier family 22 member 1): pIC50 4.55; transporter
